Vibrio alginolyticus NBRC 15630 = ATCC 17749: curated Gene Ontology annotations
Source: UniProt-GOA
Evidence codes: EXP inferred from experiment

carboxynorspermidine dehydrogenase activity (molecular function, GO:0102143)
- N646_1023 (Carboxynorspermidine synthase): enables, EXP PMID:1955861
